Organism: Canis lupus familiaris
Source: Gene Ontology annotations
Aspect: molecular function
Further genes annotated only to more specific terms: 811
Evidence codes: IBA biological aspect of ancestor; IC inferred by curator; IDA direct assay; IEA electronic annotation; ISS sequence or structural similarity

Genes annotated directly (6):
- MYC (MYC proto-oncogene, bHLH transcription factor): enables, IDA PMID:19545562
- NME2 (non-metastatic cells 2, protein (NM23B) expressed in): enables, ISS
- E2F1 (E2F transcription factor 1): enables, IDA PMID:19545562; IEA
- PGR (progesterone receptor): enables, IC PMID:11282275; IEA
- ALB (albumin): enables, ISS
- NME1 (non-metastatic cells 1, protein (NM23A) expressed in): enables, ISS

Genes annotated directly: enables, IEA (1039):
DMBX1, SIX4, A0A8I3MKG0, DCLRE1A, FOXE1, ERCC2, MCM2, TP63, EVX1, HMX2, POLK, TDG, NKX6-1, OGG1, GABPA, STAT3, A0A8I3Q4G4, A0A8I3PWE4, CDX4, RAD18, TIAL1, HOXA1, POLR2J, LOC607692, NFYC,
IGHMBP2, HOXD12, A0A8I3NZU7, PAX4, POU1F1, LOC481709, ETV2, TERT, RUNX1, BATF2, LOC119868751, MYRFL, SSRP1, ZFHX3, SIX6, MED1, POU2AF1, SOX4, SOX7, SIM1, FOXB1, TWNK, HES5, BARHL1, FOXR1,
SOX17, LHX8, DBX1, HMGA1, LOC119876977, SPIB, LOC481034, MBD6, TRIM16, E4F1, SAMD10, NFKB1, FOXN2, NEUROD2, BMAL1, NOTO, POU2F1, TFAP2C, RFX2, ETV4, H1-3, MYCL, ASXL1, EP400, H2AC6,
PPARG, LOC610407, VAX1, IRF4, TMPO, ETS1, DMRTC2, TLX1, OTX1, ALX1, RPA2, POLR2A, NKX3-2, TBX20, POLA2, ALX3, POLR1C, FOXM1, LHX5, DMTF1, FOXK1, NFIB, ZFHX2, A0A8I3PQF5, TP73,
RXRA, EGR1, NR1I3, FOXO1, H1-4, POLR2E, ARX, A0A8I3Q3X7, POLA1, THAP3, A0A8I3S6K2, NPAS2, SOX6, EN2, DMRT2, FOXJ3, NR2E1, DLX5, STAT1, NCOR2, IFIH1, DDX11, ZNF768, EHF, TBX4,
A0A8I3PR81, POU2F2, VENTX, PIAS2, H2AC4, PBX4, ZZZ3, SIX5, BATF, NR5A2, ZNF630, DLX1, HOXC8, SPI1, OVOL3, ZBTB32, ETV6, FOSL2, SOX3, UTY, LOC119863904, SOX5, GTF2F1, SAMD1, SPIC,
THAP12, POU6F1, MACROH2A1, ZFAND6, PDX1, DEDD2, RFX6, TOP2B, HMBOX1, POLR3A, HOXC6, HAND1, ATF1, POU3F4, FOXA1, SP110, PAX9, MYRF, PRRX1, RBPJ, SHOX2, ZNF146, HEY1, GBX1, HMG20B,
PLAGL1, FOXC1, MBD2, H1-10, MORC3, CDK9, HSF1, ZEB1, ARID5A, TEAD3, LIG1, HOXB3, GSX2, GPBP1L1, A0A8I3Q0X3, BEND6, HOXB5, MEIOSIN, TBP, ELK3, ZNF239, FOXS1, H2AC25, KMT2B, PDCD5,
ERF, JARID2, HNF4A, A0A8I3MMA4, NFE2L1, GEN1, FOXF2, MICALL1, THAP10, GTF2E2, TLX3, FOSB, DMRT1, POLD2, STAT2, IRX4, LIG3, KDM5C, SOX13, LOC119872826, SIX2, ETV3, HP1BP3, SHPRH, HOXB13,
SIX1, LEP, POLRMT, LHX6, HINFP, FOXB2, ZNF713, OVOL2, POLQ, FBH1, WRN, MECP2, GATA2, TNFAIP3, HMX1, BTAF1, GATA1, TLR8, MYBL2, RXRB, AR, NKX2-5, BEND2, INO80, THAP6,
ANHX, ILF3, HIVEP3, AKAP8, DMC1, NR2F1, ZBED3, HEYL, CERS5, LOC609817, TCF7, ISL2, PBX2, UBTF, TEAD2, LHX2, RAD50, FOXO6, RUNX2, MEIS1, PHOX2A, POU2AF3, LOC100688177, FEN1, STAT4,
PROX1, POLM, SIM2, HES7, MSH6, TIPIN, SRCAP, HOXC10, MUTYH, RAD51, BEND4, ZNF467, VTN, DNAJC2, TBPL1, XRCC4, LEF1, CREB1, ORC3, TEAD4, CERS3, PAX5, MCM6, ZNF300, TNP2,
NFATC1, LHX1, BLM, PIN4, TBR1, FOXD3, A0A8I3PMM4, TBX2, BATF3, A0A8I3NVB7, NR2F6, FOXG1, ZBTB16, TBX6, ZNF22, MCM8, FOXP3, SMARCB1, POLDIP2, ELK4, MAFK, NKX2-2, DEAF1, NKX2-4, TOX,
TCF7L2, HOXA2, RELA, SUPV3L1, DEK, WT1, RAG2, CUX2, AIFM1, ZNF19, SP3, BRIP1, HDAC4, HES2, POU4F1, RFX8, GLYR1, TLX2, ARID1A, NR1I2, TGIF1, HMGB2, RORA, MYB, PBX3,
FOXP2, TDP2, FOXK2, MCM3, HMGB3, NANOG, GCM2, MCMDC2, A0A8I3PI78, LOC607149, ZBTB49, HBP1, RPA1, ZNF513, FOXO3, PCNA, ASH1L, MNX1, FAN1, FOXJ1, FOXL1, LOC481675, STAT6, ZFAND3, SETBP1,
TBX18, EBF4, LOC491817, SPHK1, SMARCA4, TET1, SMARCE1, HES4, A0A8I3Q7Q0, MEOX2, SOX15, YY1, MAP1S, ARID2, GTF2A1, EEPD1, NR1H3, HOXB2, NFAT5, RFX3, TAF6, HOXA4, ARID4B, NFE2, ARID5B,
HOXC5, REV1, RABGEF1, NKX3-1, THAP7, A0A8I3N0M8, CDC5L, NFATC4, MBD1, HDAC3, A0A8I3PMJ3, KDM5D, FOXE3, EME1, TBX1, VSX1, BSX, ONECUT2, HDAC1, ESR2, RARG, POLR1B, NKX2-1, XRCC5, H2AJ,
EMX1, TOP1, TBX3, CLOCK, CAMTA1, RPA3, FOXL3, FOXP4, H2AZ2, PURA, MACROH2A2, CENPS, STAT5B, LHX3, NFKBIZ, RXRG, KLF2, BHLHE41, FOXD1, POU3F1, PROX2, A0A8I3PLP3, ELF1, SMARCA2, HNF4G,
MCM7, GTF3C1, HOXD3, H2AC14, SOX11, POLR2C, HOXB1, KLF15, NR3C2, BARHL2, ADNP, H1-2, BARX2, A0A8I3PXD3, SAP30L, TREX1, SIX3, LMX1A, LOC491957, COLEC11, ZFHX4, HOXA9, ZNF395, XRCC6, A0A8I3NQQ8,
TOX4, A0A8I3S2G7, NR2E3, CCNT1, POLG, SRF, NUPR1, PHOX2B, FOXN3, HOXD4, TOP3B, CTCF, EMX2, PCBP3, WDHD1, TOPORS, AIRE, TAF10, AKAP9, RFX7, IRF8, LOC119867697, NFIX, XRCC3, ONECUT3,
H1-5, NCOA1, CDX2, POU6F2, HMGB1, CXXC1, SOX10, HOXA3, VDR, MEIS2, MYBBP1A, NKX1-2, PITX1, REV3L, FANCM, MIXL1, GATA5, HIVEP1, MGA, PITX3, LOC119863914, GTF2I, GTF3A, REL, HNF1B,
TOP3A, ETV5, RTF1, DLX4, PKNOX2, NKX1-1, NEIL3, RARB, EP300, LOC119877881, TADA2A, SETDB1, SOX14, H2AC16, NKX6-2, POU3F3, ZBTB7B, LOC106559183, TBXT, EN1, HMG20A, HMX3, HOXA10, HOXB6, MEIS3,
TERF2, HOXD9, MCM9, EOMES, PALB2, OTUD7A, KIN, NCOR1, HOXB8, DLX3, MSX2, CERS6, ZNF341, PAX7, BACH1, ZFP90, GCFC2, MEN1, SIN3A, TGIF2LX, BAZ1A, USF1, ANKRD1, MARND2, KLF7,
FOS, CENPW, HMGXB4, A0A8I3PEN8, GLIS1, POLL, H2AC1, RAD52, EPAS1, TOP2A, LOC119868502, DNA2, NR2F2, CREB5, A0A8I3NLH6, SUB1, THAP8, SURF6, POLE, PKP2, ETS2, A0A8I3NXI1, A0A8I3NZV6, SATB2, DNTTIP1,
A0A8I3P559, NKX2-3, SPDEF, CXXC4, BRCA1, HOXA13, HMGXB3, KLF13, ALX4, CENPA, SOX30, RBPJL, FOXI1, NR2C2, H2AC9, CXXC5, MNT, MCM5, E2F6, HES6, MUS81, DNMT3A, PAX1, ZBED6, PCBP2,
NFIA, NSD2, NR1D1, EXO1, APEX1, ERG, HMGA2, MSH2, ZBED1, FOXR2, CENPT, KAT6A, ETV7, LOC100856028, ATF3, RTEL1, SUPT6H, RAD51C, KAT6B, ORC4, POLR2B, ZNF285, PTGES2, YAF2, LHX4,
UNCX, TCF4, NFE2L3, SOX8, TBPL2, RFX1, FBXO21, TFAP4, ESX1, IRX6, NFYA, HES1, ELF5, ESRRG, ARID1B, A0A8I3NEW3, DLX6, ISX, POU4F2, FOXJ2, NR6A1, DBX2, ORC6, GSC, POLR3C,
JUND, ZNF219, NR4A3, JDP2, ZFX, TCF7L1, TBX10, HOXB4, FOXI2, PITX2, PARP1, HESX1, A0A8I3PWQ3, TSHZ3, CREM, BACH2, A0A8I3P0Y3, A0A8I3PE27, MAFB, A0A8I3PPQ0, HLX, PAXBP1, POLR2L, GBX2, SP140,
ZNF326, GTF2F2, RFX5, MEF2D, ZNF512, NR2C1, MYBL1, TEAD1, ERCC5, ING2, HOXC12, NFIC, A0A8I3P0X2, RAX2, A0A8I3RV65, PAX2, ELK1, NR4A2, NKX6-3, ERFL, XRCC2, EDF1, OTX2, KDM2B, LOC612779,
POLR3B, RELB, HOXA11, TGIF2, POLR1A, RFC4, IRF6, CDX1, RFC5, TFEB, ZBED5, NOBOX, TAF1A, CEBPB, AHR, POGZ, ATF2, H3C4, A0A8I3S5F4, ARID3B, DOT1L, A0A8I3NBB6, MLF1, TAF1, TBX5,
THAP4, GMEB1, MEF2C, SPO11, LOC482280, ATF4, FOXO4, BEND3, HNF1A, LOC607038, LOC102157138, LCORL, IRX1, IRX3, CERS2, THRA, POU4F3, ESRRA, PRIM2, RFC2, PRDM12, PRM2, H1-6, MBD5, EBF3,
RUNX3, ZNF445, DLX2, NR1H2, STAT5A, PROP1, NR4A1, FEV, APEX2, POU5F1, FOXF1, H2AC19, TFAP2E, ASXL2, MAF, ELF2, NFKB2, IRF3, THAP1, SIRT6, IKZF1, BAZ2B, GPBP1, DMRT3, ENDOV,
BARX1, QRICH1, A0A8I3P1G5, IRF5, NKX2-6, PBX1, ZNF628, HOXC11, THAP2, ZNF182, TFDP1, MAFF, PBRM1, A0A8I3PFQ2, FBXL19, IRF2, ERCC3, JUNB, PRRX2, H2AC13, PGBD1, VSX2, MCM4, MED6, TFDP2,
H2AC15, HOXA6, ZBTB6, BANP, DMRTA2, THRB, GSC2, IRX2, BHLHE40, ELF3, POLE2, CIC, POU3F2, ZBED2, NTHL1, H1-8, TBX15, NACC2, CTCFL, NFE2L2, FOXP1, SSBP1, DNTT, RAD51B, PKNOX1,
POU2AF2, NEURL4, SLC35F5, FOXN4, H2AC21, GTF2IRD1, E2F7, DRGX, A0A8I3RZN4, RPS3, EBF2, FOXN1, RC3H2, HOXD10, MTERF2, UPF1, FOXD2, E2F4, MAFA, RARA, POU2F3, NR1H4, DDIT3, MEF2B, MITF,
ONECUT1, FOXA3, A0A8I3MSL0, A0A8I3Q811, HOMEZ, DPRX, ELF4, SAMD11, DEDD, NR5A1, TTC5, HSF2, PPARD, SATB1, EBF1, CREB3L4, NRL, ZNF605, H1-0, MAFG, A0A8I3MNU8, CRX, ETV3L, A0A8I3PZI7, ZHX1,
HOXD13, ETV1, CEBPG, NKX2-8, IRX5, RAG1, ZBED4, TBX19, POLR1E, ZBTB7A, E2F3, RAX, RAD51D, BBX, RORB, POLR3D, GCM1, H2AX, MSX1, ZBTB17, SLX4, PTF1A, SETDB2, MEOX1, DNASE1,
DMRTA1, UIMC1, HOXB7, HOXA7, ZBP1, TERF1, HIF1A, CGAS, LOC100683783, LBX2, KDM2A, ATOH1, VAX2, TCFL5, ESRRB, A0A8I3NNQ0, POT1, HOXD1, SP1, MEF2A, LOC487079, LOC484341, NEIL2, XPC, CAMTA2,
FOSL1, NACC1, TOX3, SOX18, KDM5B, GATA6, ZFAND5, HOXA5, CERS4, A0A8I3MSU0, TOX2, HEY2, HOXC13, HELT, TET3, POLB, SOX21, KMT2A, IKZF3, DMRTB1, HOXC4, SP100, SOX12, SRY, FOXA2,
NR3C1, H1-1, CENPX, TFAM, LBX1, GLIS2, ASXL3, ZMYND11, ZNF711, OTUD7B, POLN, E2F8, LHX9, ZHX3, BEND7, LOC119870089, PAX3, EVX2, SHOX, ZEB2, CUX1, KDM5A, PKP1, SNAPC4, FOXI3,
WRNIP1, FLI1, DHX58, NR1D2, SPRTN, NFATC2, RORC, HOPX, ARID4A, HOXB9, FOXC2, A0A8I3P6F9, USF2, PMS1, MPG, A0A8I3S3M4, BEND5, TAF11, MBD3, H2AZ1, JUN, PAX6, NFILZ, ISL1, TBX21,
TRIM28, GMEB2, MYSM1, ESR1, A0A8I3S8M0, LMX1B, GSX1, A0A8I3Q8U2, IRF1, RYBP, HHEX, ZHX2, NFATC3, ADNP2

Genes annotated directly: enables, IEA; IBA (51):
A0A8I3NGE8, A0A8I3NUJ1, A0A8I3NUP4, A0A8I3NV88, A0A8I3NWA6, A0A8I3NZK1, A0A8I3P772, A0A8I3PS44, A0A8I3PWM3, ARID3A, ARID3C, BANF1, BANF2, CDT1, CENPB, CENPBD1, CENPBD2, CHD3, CHD4, CHD5, DNMT1, H2BC15, H2BC2, H2BC21, H2BC26,
H2BC3, H2BK1, H2BL1, JRK, JRKL, LIG4, LOC119864260, LOC119868496, LOC119868799, LOC119877882, LOC606831, LOC611989, MBD4, OTP, RFC1, SMARCA1, SMARCA5, TIGD2, TIGD3, TIGD4, TIGD5, TIGD7, TNP1, TRNP1, TSHZ1,
TSHZ2

Genes annotated directly: enables, IBA; IEA (38):
CHD1 CRY1 ATAD5 CHD2 ZNF654 ILF2 SPTY2D1 DNASE1L1 LIN9 POGK TAF12 A0A8I3N4M9 SMARCAD1 SPATA24 DNMT3B BCLAF3 CRY2 SMC1A CHD8 BCLAF1 TFPT TIMELESS ZNF292 DNASE1L3 NABP2
THRAP3 SMC1B TAF4B TAF4 RLF C1D NABP1 WDR76 PHF19 MTF2 THAP9 DNASE1L2 PHF1

Genes annotated directly: contributes to, IEA (8):
DRAP1, GTF3C2, GTF3C6, LDB1, MLXIPL, MRE11, MXD3, MYOD1

Genes annotated directly: enables, IEA; ISS (5):
- GATA4 (GATA binding protein 4)
- PAX8 (paired box 8)
- PPARA (peroxisome proliferator activated receptor alpha)
- SOX9 (SRY-box transcription factor 9)
- TP53 (tumor protein p53)

Genes annotated directly: enables, IBA (4):
CHD6, CHD7, CHTF18, CRLF3

Genes annotated directly: contributes to, IEA | enables, IEA (4):
- ERCC4 (ERCC excision repair 4, endonuclease catalytic subunit)
- FOXH1 (forkhead box H1)
- RFC3 (replication factor C subunit 3)
- SMAD4 (SMAD family member 4)

GO term: DNA binding
Any molecular function by which a gene product interacts selectively and non-covalently with DNA (deoxyribonucleic acid).
Identifier: GO:0003677
Parent terms: is a nucleic acid binding
Child terms with annotated genes: DNA secondary structure binding (24); bent DNA binding (2); damaged DNA binding (55); double-stranded DNA binding (1333); single-stranded DNA binding (94); DNA binding, bending (8); recombination hotspot binding (2); chromatin DNA binding (93); sequence-specific DNA binding (1384); DNA end binding (3); triplex DNA binding (1); G-quadruplex DNA binding (8); flap-structured DNA binding (2)
